YjfJ iModulon
Escherichia coli K-12 MG1655, iModulonDB, dataset precise1k

Regulator: YjfJ
Function: Putative heat responsive regulon
Category: Uncharacterized
Method: independent component analysis of an RNA expression compendium
Expression variance explained: 0.22%

Member genes:
- yjfI (b4181): conserved protein YjfI [Function unknown]
- yjfJ (b4182): putative transcriptional regulator effector protein [Transcription]
- yjfK (b4183): conserved protein YjfK [Function unknown]
- yjfL (b4184): conserved inner membrane protein YjfL [Function unknown]
